PHGDH deficiency
Rattus norvegicus, Rat Genome Database disease ontology annotations

A serine deficiency that has material basis in deficiency of phosphoglycerate dehydrogenase which results in a disruption of L-serine biosynthesis.

Identifier: DOID:0050722
Synonyms: PHGDHD; phosphoglycerate dehydrogenase deficiency
Parent terms: is a serine deficiency; is a microcephaly; is a visual epilepsy; is a carbohydrate metabolic disorder; is a Psychomotor Disorders
Evidence codes: ISO sequence orthology

Genes annotated directly (1):
- Phgdh (phosphoglycerate dehydrogenase): ISO from CTD; ISO from OMIM; ISO from ClinVar PMID:11055895
